# Variola virus Ribonucleoside-diphosphate reductase small chain (gene: C8L)

Organism: Homo sapiens
Source: Enrichr library Virus-Host PPI P-HIPSTer 2020
Set type: human proteins that interact, or are predicted to interact, with a virus or viral protein
Resource: http://phipster.org/

Genes (20):
APP, ATM, BRCA1, EP300, EZR, FTHL17, GRB2, HSPA8, MSN, QKI, RPL35, RRM2, RRM2B, SRC, STAT1, STAT3, TLN1, UBC, YWHAE, YWHAZ
